Set: KRE33
Species: Saccharomyces cerevisiae
Database: YeastEnrichr library PPI Hubs BioGRID 2018
Set type: interaction partners of the named gene

Genes (126):
APM1, BFR2, BMS1, BRE5, BUD21, BUD32, CBC2, CBF5, CIC1, CKA1, CRM1, CSE4, CTK1, DHH1, DIA2, DSN1, ECM29, ELA1, ENP1, ENP2, ESF2, ESP1, EST1, FAF1, GCN1,
GCN5, HCA4, HHF1, HHF2, HHT1, HHT2, HSL1, HTA2, IMP4, ISR1, ISW1, KRI1, KRR1, LGE1, LYS20, MAG2, MAK21, MMS22, MRP13, MUS81, NOC4, NOP14, NOP15, NOP4, NOP58,
NOP6, PAT1, PRP43, PWP2, RDN18-1, RIO2, RLP7, RPA135, RPB3, RPC82, RPL10, RPL16A, RPL17A, RPL1A, RPL20A, RPL27A, RPL30, RPL36A, RPL4A, RPL7B, RPS11A, RPS13, RPS16A, RPS17B, RPS22B,
RPS25B, RPS3, RPS4A, RPS7A, RPS9A, RPS9B, RRP12, RRP5, RRP7, RRP9, RTG2, RVB1, RVB2, SBP1, SEC21, SGF73, SNR19, SNR4, SNR45, SOF1, SPB4, SPT5, SSB1, SSB2, SSN3,
TIF1, TMA46, TOM1, TPT1, TRM112, UBC9, UBP10, UBP3, ULP2, URB1, UTP18, UTP20, UTP22, UTP4, UTP6, UTP7, UTP8, UTP9, VAM6, YGR054W, YNCE0005W, YNCG0028W, YNCJ0029W, YNCK0016W, YNCL0049C,
YNCO0008W
